Cell type: Macrophage, Heart muscle
Species: Homo sapiens
Database: CellMarker 2.0
Cell Ontology: CL:0000235
Papers: Immune checkpoint inhibitor-associated myocarditis: manifestations and mechanisms. The Journal of clinical investigation 2021 (PMID 33645548) | Single-cell transcriptomic identified HIF1A as a target for attenuating acute rejection after heart transplantation. Basic research in cardiology 2021 (PMID 34870762)
Tissue: Heart muscle
Condition: normal

Marker genes (7):
- APOE (apolipoprotein E): experiment (PMID 34870762)
- CD163 (CD163 molecule): experiment (PMID 34870762)
- CD68 (CD68 molecule): experiment (PMID 34870762); review (PMID 33645548)
- F13A1 (coagulation factor XIII A chain): experiment (PMID 34870762)
- Mgl2: experiment (PMID 34870762)
- MS4A1 (membrane spanning 4-domains A1): reported as CD20; review (PMID 33645548)
- PF4 (platelet factor 4): experiment (PMID 34870762)
